microRNA set: SRRM1P2
Species: Homo sapiens
Database: miEAA, NPInter mature

microRNAs (3):
- hsa-miR-145-3p
- hsa-miR-489-3p
- hsa-miR-5195-3p
